Organism: Bos taurus
Source: Gene Ontology annotations
Aspect: biological process
Evidence codes: IEA electronic annotation

Genes annotated directly (1):
- WRN (WRN RecQ like helicase): involved in, IEA

GO term: positive regulation of strand invasion
Any process that increases the rate, frequency or extent of strand invasion. Strand invasion is the process in which the nucleoprotein complex (composed of the broken single-strand DNA and the recombinase) searches and identifies a region of homology in intact duplex DNA. The broken single-strand DNA displaces the like strand and forms Watson-Crick base pairs with its complement, forming a duplex in which each strand is from one of the two recombining DNA molecules.
Identifier: GO:0098530
Synonyms: positive regulation of Rad51-mediated strand invasion
Parent terms: is a positive regulation of DNA metabolic process; is a regulation of strand invasion
Regulates: positively regulates DNA strand invasion
